# purine-pyrimidine metabolic disorder

Organism: Caenorhabditis elegans
Source: Alliance of Genome Resources disease annotations
Evidence codes: IEA electronic annotation

An inherited metabolic disorder involving dysfunction of purine and pyrimidine metabolism.

Associated genes (6):
- dhp-1 (Dihydropyrimidinase 1): implicated via orthology, IEA based on DPYS (Hsa)
- atic-1 (Bifunctional purine biosynthesis protein ATIC;Phosphoribosylaminoimidazolecarboxamide formyltransferase): implicated via orthology, IEA based on ATIC (Hsa)
- umps-1 (Orotidine 5'-phosphate decarboxylase): implicated via orthology, IEA based on UMPS (Hsa)
- pnp-1 (Purine nucleoside phosphorylase): implicated via orthology, IEA based on PNP (Hsa)
- R12E2.11 (Orotate phosphoribosyltransferase): implicated via orthology, IEA based on UMPS (Hsa)
- dhp-2 (Dihydropyrimidinase 2): implicated via orthology, IEA based on DPYS (Hsa)

Further genes annotated to more specific terms (22):
- adah-1 (adenosine deaminase)
- adsl-1 (Adenylosuccinate lyase)
- aprt-1 (Adenine phosphoribosyltransferase)
- dpyd-1 (Dihydropyrimidine dehydrogenase)
- F15E6.6 (Xanthine dehydrogenase)
- gad-3 (putative aldehyde oxidase gad-3)
- hprt-1 (Hypoxanthine phosphoribosyltransferase)
- K03B8.6 (uncharacterized protein)
- mocs-1 (Molybdenum cofactor sulfurase)
- prps-1 (ribose-phosphate diphosphokinase)
- pyr-1 (Glutamine-dependent carbamoyl-phosphate synthase)
- slc-17.2 (putative transporter slc-17.2)
- trpa-1 (Ion transport domain-containing protein;Transient receptor potential cation channel subfamily A member 1 homolog)
- wht-1 (ABC transporter ATP-binding protein/permease wht-1)
- wht-2 (ABC transporter domain-containing protein)
- wht-4 (ABC transporter domain-containing protein)
- wht-5 (ABC transporter domain-containing protein)
- wht-6 (ABC transporter domain-containing protein)
- wht-8 (ABC transporter domain-containing protein)
- xdh-1 (xanthine dehydrogenase)
- zmp-5 (Peptidase metallopeptidase domain-containing protein)
- zmp-6 (Peptidase metallopeptidase domain-containing protein)

Identifier: DOID:653
Synonyms: inborn errors of purine-pyrimidine metabolism; purine-pyrimidine metabolism, inborn errors
Parent terms: is a inherited metabolic disorder
Child terms with annotated genes: adenylosuccinase lyase deficiency (1); orotic aciduria (3); xanthinuria (4); adenine phosphoribosyltransferase deficiency (1); phosphoribosylpyrophosphate synthetase superactivity (1); gout (13); dihydropyrimidine dehydrogenase deficiency (1); Lesch-Nyhan syndrome (5); adenosine deaminase deficiency (1); purine nucleoside phosphorylase deficiency (1)
